POP4 (Homo sapiens): relations recorded in curated interaction databases

POP4 interacts with AKT1 (BioGRID) [PMID 34941261]; AMD1 (IntAct/BioGRID) [PMID 28514442, 33961781]; ANOS1 (BioGRID) [PMID 33961781]; C18orf21 (IntAct/BioGRID) [PMID 26186194, 28514442, 33961781]; CBX6 (BioGRID) [PMID 33961781]; CCNF (BioGRID) [PMID 33729478]; CDH5 (IntAct/BioGRID) [PMID 28514442, 33961781]; CHMP2A (BioGRID) [PMID 33961781]; DDRGK1 (BioGRID) [PMID 32807901]; DDX39A (BioGRID) [PMID 32393512]; DNAJA2 (BioGRID) [PMID 33961781]; DRG1 (BioGRID) [PMID 35271311]; ESR1 (IntAct/BioGRID) [PMID 31527615]; ESR2 (BioGRID) [PMID 29509190]; FTL (BioGRID) [PMID 33961781]; GPR182 (BioGRID) [PMID 33961781]; HFE (BioGRID) [PMID 33961781]; HIBCH (BioGRID) [PMID 33961781]; IFI16 (BioGRID) [PMID 25693804]; IL13RA2 (IntAct/BioGRID) [PMID 28514442, 33961781]; IL20RA (IntAct/BioGRID) [PMID 28514442, 33961781]; LARP7 (BioGRID) [PMID 29845934]; MOB3C (BioGRID) [PMID 37536630]; MYC (IntAct/BioGRID) [PMID 21150319, 36424410]; NEPRO (IntAct/BioGRID) [PMID 26186194, 26472758, 28514442, 33961781].
POP4 interacts with NME2P1 (IntAct/BioGRID) [PMID 28514442, 33961781]; NPM1 (IntAct/BioGRID) [PMID 26186194, 28514442, 33961781, 35271311]; NPM3 (BioGRID) [PMID 33961781]; OSTF1 (IntAct/BioGRID) [PMID 28514442, 33961781]; PCDH20 (IntAct/BioGRID) [PMID 28514442, 33961781]; PCDHA3 (IntAct/BioGRID) [PMID 28514442, 33961781]; PCDHGB4 (IntAct/BioGRID) [PMID 28514442, 33961781]; PDCD11 (BioGRID) [PMID 33961781]; PIPSL (BioGRID) [PMID 33961781]; PML (BioGRID) [PMID 34795231]; POLR1G (BioGRID) [PMID 34079125]; POP1 (BIND/IntAct/BioGRID/HPRD) [PMID 15096576, 24778252, 26186194, 28514442, 30454648, 33961781 and 1 more]; POP5 (BIND/IntAct/BioGRID/HPRD) [PMID 15096576, 26186194, 28514442, 30454648, 33961781]; POP7 (IntAct/BioGRID) [PMID 26186194, 28514442, 30454648, 33961781]; PPP1R15A (IntAct/BioGRID) [PMID 28514442, 33961781]; PPP1R9B (IntAct/BioGRID) [PMID 28514442, 33961781]; PRKCSH (IntAct/BioGRID) [PMID 26186194, 28514442]; PRPF4 (IntAct/BioGRID) [PMID 26496610]; RAMP3 (BioGRID) [PMID 33961781]; RARA (BioGRID) [PMID 26186194, 28514442, 33961781, 35271311]; RBM4 (IntAct/BioGRID) [PMID 28514442, 33961781]; RBM4B (IntAct/BioGRID) [PMID 26186194, 28514442, 33961781]; RMRP (BioGRID) [PMID 10352175]; RPL10 (IntAct/BioGRID) [PMID 26496610]; RPL18A (IntAct/BioGRID) [PMID 28514442, 33961781].
POP4 interacts with RPP14 (IntAct/BioGRID/HPRD) [PMID 15096576, 26186194, 28514442, 30454648, 33961781]; RPP21 (IntAct/BioGRID) [PMID 28514442, 30454648, 33961781]; RPP25 (BIND/IntAct/BioGRID/HPRD) [PMID 15096576, 26186194, 28514442, 30454648, 33961781, 35831314]; RPP25L (IntAct/BioGRID) [PMID 26186194, 28514442, 33961781]; RPP30 (IntAct/BioGRID/HPRD) [PMID 11455963, 26186194, 28514442, 30454648, 33961781, 35271311 and 1 more]; RPP38 (BIND/IntAct/BioGRID/HPRD) [PMID 11455963, 15096576, 26186194, 28514442, 30454648, 33961781 and 1 more]; RPP40 (IntAct/BioGRID) [PMID 26186194, 28514442, 30454648, 33961781, 35831314]; S100A4 (IntAct/BioGRID) [PMID 26496610]; SNX27 (BioGRID) [PMID 34315543]; SPOCK2 (BioGRID) [PMID 33961781]; SSB (BioGRID) [PMID 35271311]; TAF1 (BIND) [PMID 12808131]; TFR2 (BioGRID) [PMID 33961781]; TOR1AIP2 (IntAct/BioGRID) [PMID 28514442, 33961781]; TRAK1 (BioGRID) [PMID 33961781]; VSIG4 (IntAct/BioGRID) [PMID 26186194, 28514442, 33961781]; VTN (IntAct/BioGRID) [PMID 28514442, 33961781]; ZNF467 (BioGRID) [PMID 33961781]; ZNG1A (IntAct/BioGRID) [PMID 26186194, 28514442]; ZRANB1 (BioGRID) [PMID 35944360].
POP4 is in a complex with POP1 (IntAct/CORUM) [PMID 14681455, 15096576, 16723659, 30454648, 33571640, 34638646]; POP5 (IntAct/CORUM) [PMID 14681455, 15096576, 16723659, 30454648, 33571640, 34638646]; POP7 (IntAct/CORUM) [PMID 14681455, 15096576, 16723659, 30454648, 33571640, 34638646]; RPP14 (IntAct/CORUM) [PMID 14681455, 15096576, 16723659, 30454648, 34638646]; RPP21 (IntAct/CORUM) [PMID 14681455, 15096576, 16723659, 30454648, 34638646]; RPP25 (IntAct/CORUM) [PMID 14681455, 15096576, 16723659, 30454648, 33571640, 34638646]; RPP30 (IntAct/CORUM) [PMID 14681455, 15096576, 16723659, 30454648, 33571640, 34638646]; RPP38 (IntAct/CORUM) [PMID 14681455, 15096576, 16723659, 30454648, 33571640, 34638646]; RPP40 (IntAct/CORUM) [PMID 14681455, 15096576, 16723659, 30454648, 33571640, 34638646].